Organism: Schizosaccharomyces pombe
Source: Gene Ontology annotations
Aspect: biological process
Evidence codes: IEA electronic annotation

Genes annotated directly (1):
- gpi12 (pig-L family GPI synthesis protein): involved in, IEA

Further genes annotated to more specific terms (93):
ale1, arg82, arv1, atg15, atg6, aur1, ayr1, ayr2, bbl1, cho1, cho2, cld1, crd1, cwh43, dpm1, dpm3, ect1, efr3, eki1, ept1, fab1, fig4, gaa1, gab1, gde1,
gep4, gpc1, gpi1, gpi10, gpi13, gpi14, gpi15, gpi16, gpi17, gpi18, gpi2, gpi3, gpi7, gpi8, gup1, gwt1, inp53, ipk1, its3, its8, kcs1, lsb6, mlg1, mug84, ncs1,
nte1, pbn1, pcy1, pga1, pga3, pgc1, pgs1, pik1, pik3, pis1, plb1, plb2, plb3, plb4, plb5, pld1, pps1, psd1, psd2, psd3, ptn1, ptp4, sac11, sac12, sct1,
slc1, smp3, SPOM_SPAC227.19C, SPOM_SPAC630.12, SPOM_SPAPB1A10.07C, SPOM_SPBC1348.10C, SPOM_SPCC1450.15, stt4, syj1, syj2, tam41, ted1, tol1, vac14, vac7, vps38, vps66, ymr1

GO term: glycerophospholipid metabolic process
The chemical reactions and pathways involving glycerophospholipids, any derivative of glycerophosphate that contains at least one O-acyl, O-alkyl, or O-alkenyl group attached to the glycerol residue.
Identifier: GO:0006650
Synonyms: glycerophospholipid metabolism; phosphoglyceride metabolic process; phosphoglyceride metabolism
Parent terms: is a phospholipid metabolic process; is a glycerolipid metabolic process
Child terms with annotated genes: GPI anchor metabolic process (31); phosphatidylserine metabolic process (3); phosphatidylethanolamine metabolic process (8); CDP-diacylglycerol metabolic process (4); phosphatidylcholine metabolic process (11); phosphatidylglycerol metabolic process (4); phosphatidic acid metabolic process (9); glycerophospholipid biosynthetic process (75); glycerophospholipid catabolic process (10); phosphatidylinositol metabolic process (18); 1-phosphatidyl-1D-myo-inositol 4,5-bisphosphate metabolic process (1)
